Transcription factor: SNAI2 (snail family transcriptional repressor 2)
Species: Homo sapiens
Database: ChEA3 tissue library, adipose
Content: genes co-expressed with the factor in samples of this tissue

Co-expressed genes (300):
HS6ST1 GCNT1 PDIA5 OLFML3 CLEC11A SLC44A1 RPL29P19 PTX3 IL36R PHETA2 RECK PCOLCE NUDT11 LPAR1 FN1 IKBIP PRR16 P4HA2 COL3A1 DIRC1 GOLM1 FKBP10 RP11-824M15.3 MEIS3 ALDH1L2
TRNP1 BEND6 TSPAN5 FKBP7 TPM4 TMEM263 LAMB1 ADAMTS2 ANPEP COL7A1 LAMC1 PTGS1 AK5 MASP1 TRPV4 PDGFRA ELOVL4 CCN4 BASP1 ZNF474 TCEAL9 RASL11B GPX8 EMILIN1 LINC02572
THY1 PCDHGA12 ATP6V1G2 ULBP1 FBLN1 COL5A1 LOX RP11-100G15.7 STXBP6 TMEM119 COL6A3 SLC2A10 RCN3 OSTC COL6A1 MFAP2 PLIN3 CCBE1 SLC13A3 RPS6KA2 PTK7 TCEAL3 EHD3 CREB3L1 SRPX
TPST1 IGF2BP2 ARMCX2 NNMT PPIC SHC3 BAX PRKD1 TIMM8AP1 CCDC136 CCDC74B PRKCA NT5DC2 CCDC74A CPNE7 CHN1 CERCAM RPS2 TRAM2 SCRN1 CLIP3 LMAN1 FKBP11 MARVELD1 CALU
COL1A2 MB21D2 HS2ST1 RPL22L1 IFI27L2 CTHRC1 FBLN5 GALNT5 IL20RB TIPE3 MMP14 ABC14-864958H18.2 SAP30 SPATC1L KDELR2 MORF4L2 SPON2 PTGDR2 P3H3 JAM3 SLC9D1 COL6A2 PCDHGA11 CHEK1 MINAR1
FAP MMP2 RAB34 PCDHGB5 MOXD1 WNT5A COPS8 TWSG1 SEC24D POPDC3 NXN C8orf48 TMEM240 C1R CHD3 CASP3 ALPK2 KCTD17 WIPI1 RAB23 PCDHGB4 MRC2 ANKRD34A LRRC8E MTHFD2
RALGPS2 DDOST COPB2 NEXN GARS1 POGLUT2 VDR PIGK TSHZ3 BEX3 OSBPL3 PTGFR PFKM ECM1 OAT TOX FKBP14 IL1R1 QSOX1 FSTL1 TMED3 NCS1 MFGE8 OPN3 TLCD3A
PRAF2 ADAM10 ZNF425 P3H1 KIF3C GLT8D1 ARL9 MARCHF10 SCN8A PLPP3 MTX1LP ADAM9 ANO4 SBSN MYDGF NUCB2 FEZ1 LAYN GPR161 RAB13 TMEM171 PKDREJ DNAJC1 HAND2 HIF1A
EEF2 IFT80 OXCT2P1 HEPH UGDH PCDHGA7 DEPDC7 DPP4 EID3 FHL3 NFATC4 CCDC8 LOXL1 KDM5B GLIS3 GRIN2D KCNS2 BAG2 NFIL3 PRSS30P NPM1 SLC38A4 REXO2 KRT8P14 C8orf88
CBS MARCKS DKK1 CKAP4 TPBG DOK4 FOXL2 YAP1P1 SLC45A1 TXNRD1 COL5A2 SGTB CNN2 TEX29 TGIF1 LIPC FSCN1 LSP1P2 VKORC1 SERPINH1 PAPSS2 TLCD5 SH3PXD2B SLC12A8 TENT5B
STT3A SPOCK1 FKBP9 CLSTN1 RUNX2 LRRC42 CYP19A1 WNT5B YIPF5 SIX2 TUSC3 ZNF581 AC098614.2 VASN GSR NID1 LTBP1 SERP2 KCNK2 B3GNT9 RPS2P5 GFPT2 POPDC1 RPS2P55 FAM114A1
GAL3ST4 CDC42EP5 VEGFC ARSJ PRDM8 PDIA3 BDH2P1 SEC31A CENPS TCEAL4 TMEM39A GLYATL2 RP11-420L9.2 TRBV5-8 TCEAL8 ITPKA P4HA1 ZIC4 GJA3 ATP8B2 SOX12 TXNDC5 P4HB THG1L HTR7P1
